Organism: Gallus gallus
Source: Gene Ontology annotations
Aspect: biological process
Evidence codes: IEA electronic annotation

Genes annotated directly (2):
- CACNA1C (calcium voltage-gated channel subunit alpha1 C): involved in, IEA
- CACNB2 (calcium voltage-gated channel auxiliary subunit beta 2): involved in, IEA

GO term: membrane depolarization during atrial cardiac muscle cell action potential
The process in which atrial cardiac muscle cell membrane potential changes in the depolarizing direction from the negative resting potential towards the positive membrane potential that will be the peak of the action potential.
Identifier: GO:0098912
Parent terms: is a membrane depolarization during cardiac muscle cell action potential; part of atrial cardiac muscle cell action potential
